Organism: Homo sapiens
Source: Enrichr library DepMap CRISPR GeneDependency CellLines 2023
Set type: genes whose CRISPR knockout reduces the fitness of a cancer cell line
Resource: https://depmap.org/

Genes (637):
CRACDL, PDXK, SSBP1, ITPK1, LSM12, MRPS18B, COX6C, CYB561A3, ATXN10, VPS45, MED23, TSC2, ERCC4, GCSH, RPL22L1, UVRAG, CASC3, KMT2D, VPS26A, CEP55, CNOT11, MRPS6, ZNF3, SZT2, ARTN,
GADD45GIP1, GLRX5, GPI, UQCRB, STT3A, TADA1, SOCS5, BRD1, ATP6V0A2, HCN2, CUL7, GCLM, MRPS28, MED15, CEPT1, VTI1B, SERF2, USP21, RBSN, EMC6, NOSIP, CCND3, TWNK, FLVCR1, SLX4,
DNAJB6, ALG6, NSUN4, TIMM17A, RNF40, GLRX3, AP1M1, ZMYM3, GFM1, FH, QRSL1, DCAF15, UGP2, DERL1, ECM1, CFAP410, TNPO1, GNB1, PCYT2, RAB6A, RC3H1, VPS16, ANKH, REXO2, INTS14,
ACSL4, FRAT2, NDRG3, GZMH, MRPL51, DDX28, ELOVL1, UQCC3, DENND4A, NSRP1, PRCC, EEFSEC, SUSD6, VPS8, AP5B1, MRE11, PTEN, ARID5A, FOXO3, PPP6C, FBXO11, ARF1, HMGCL, SUCLA2, SPICE1,
TAF13, DCPS, MED24, HCCS, HEATR3, REV3L, RAB42, MSL1, SLC25A5, XRCC4, MECR, RPUSD4, GSS, METTL1, CCDC93, YTHDF2, LRP8, SLC16A5, POM121, ADSS2, EXOC8, TGFBRAP1, ACOT12, DPY30, CCDC12,
KCTD9, FOXO1, KIDINS220, TPRKB, S100A11, TAFAZZIN, ZNF143, BLTP2, PPCDC, TUBD1, TMEM161B, SLC16A1, NDUFA13, ABHD17A, MRPS25, STXBP3, MTG1, H3C4, BRPF1, SPAG5, DPH2, TUBE1, LIPT1, USP34, GGNBP2,
ATP13A1, ELOF1, ERCC1, TEFM, DNAJA1, KRTAP10-1, SKIC2, MARCHF5, MRPS27, PAN2, MLLT1, MED7, TCF3, EMC4, AZIN1, UQCC1, GATC, SRD5A3, RAB11A, EP300, ZNF91, LGALS9, ITSN2, VMA21, ADAT3,
LCE3D, TGFBR1, MATR3, SUPT20H, THOC6, MBNL1, GGTLC1, TMX2, DNAJC2, MRPL47, AK2, MBTPS2, MRPL52, RAB5C, SMS, SFTA2, ORC2, MRPS7, NCOA4, TMEM41B, MTRF1L, VPS52, HNRNPA3, SAP130, ARID2,
RING1, NACA2, RER1, GCLC, SLC2A1, EED, UQCC2, CXXC1, CLK2, DNLZ, AKR1B15, C18ORF21, BCS1L, RHOH, EARS2, COA5, H3C10, MMGT1, POLR2M, KCNQ5, MOG, PTTG1, TXNRD1, STAG2, CCDC137,
UFM1, GFM2, LIN37, UBE2G2, MRPL46, VOPP1, DOCK2, GOT2, METTL17, RHBDF1, ATP5PF, EMC2, TSC1, REXO1, DPM1, DROSHA, RAB35, HEMK2, EIF4H, ANKRD52, CCNT1, GOLT1B, COXFA4, CDIN1, PIK3R4,
LIG1, SLC4A7, HNRNPA1, HEATR5B, ALG8, CIMAP3, ABHD15, CARS2, RIF1, MRPL23, LIAS, MDH2, MRPS17, TAF11, MINDY2, LCE1B, MRPL3, MRPL14, RHPN1, PYM1, SEPTIN14, PI4KB, MTHFD1, HNRNPA1L2, PDCD5,
ESPN, MRPL28, EZH2, RPIA, MRPL24, SETD1B, CUL2, RAB7A, LRP10, DHX29, NARS2, NOA1, AARS2, H3C11, GAPVD1, COA7, NFE2L3, DPH6, MRPL18, FLII, STX4, CABIN1, MAPRE1, POU2AF1, TNNT2,
DOT1L, CDC42SE1, CCDC22, H3C2, CTDNEP1, ARPC2, ALG3, PMVK, SLC1A5, SMARCC1, RABIF, COG2, MRPS35, VPS39, SLC35C1, MYL11, PHF12, RGP1, UBAP2L, EBF1, PPIH, PTDSS1, PRB2, CAB39, XRCC2,
ORC3, ZNF479, MEAF6, VPS29, INTS15, PTBP1, C9orf78, SLC7A1, GLS, CIRSR, GART, CDCA3, BRD2, LENG1, ALDH18A1, DERL2, ANKFY1, HJV, MRPS9, CACYBP, PARN, PRKAG1, SPCS1, STN1, POT1,
OXSM, RBM10, PRPF39, VPS54, AUP1, DARS2, WDR4, API5, ELF1, CHKA, TRAF2, ERAL1, EXOC6, DPPA5, COX5B, MRPS15, EIF4E2, OR4C46, SNRNP48, CCDC47, ARHGAP45, KDSR, TTC7A, MRPS2, UBR5,
ARMCX6, CIT, CEP85, SSX5, VEZT, MED13, WASHC3, KMT2B, GP1BB, SLC38A1, HAPLN2, APC, GET4, FASTKD5, TMEM127, TRIM28, IMPDH2, VEZF1, UROS, SRM, TAF4, OST4, NDUFA8, SSBP3, YEATS2,
FAF2, TEDC2, ATP5ME, CAMLG, MLX, GPAT2, GPR137, IFITM2, NAMPT, ADAM11, SIVA1, TFAP4, DEPDC5, KCTD10, STARD7, DMXL1, YJEFN3, ZNHIT1, ENSA, MRPL54, SEPHS2, GDI2, ZNF592, POLR1G, SLC25A26,
VPS35L, PPCS, NSMCE2, MAPKAPK5, XPR1, DOLK, SMARCA4, DLD, LENG8, TRMT61A, MYB, WAC, RHOA, UNC119, GLUL, AURKAIP1, CHD8, TAF5L, CDS2, KPNA2, GABPB2, SLC25A51, GPC2, GTF2I, DDX31,
ATAD5, HSD17B10, KRTAP5-1, GET1, PRAMEF11, AP1B1, PAX5, NUP58, ATP2B1, KDM8, ADAMTSL4, TOMM70, POLG, SEPSECS, CMIP, TEN1, MT2A, COX14, SCO1, PFAS, SCAF4, FRG2C, SINHCAF, COX6B1, DPM3,
ISCA1, ALG10B, PRAMEF20, DLST, CTRB2, PDZK1IP1, CCNC, CTC1, ASH2L, COA6, TPM2, MRPL40, DDX19A, SYNJ1, TRIM33, LAGE3, MRPS31, ALG12, CAPRIN1, SUCLG1, C1QBP, SUZ12, SDHB, RAB14, PTRH2,
MAF1, SDHAF1, LARS2, AP3B1, IRF4, GATB, MRPL20, PRORP, ANKRD49, MGAT2, CSNK2A1, MCAT, ARF6, MOGS, MSL3, UQCRQ, SCNM1, MRPL16, PTCD1, USE1, DHX35, NUP37, BAP1, RPP25L, PTP4A2,
SCARB1, MPDU1, SLC25A1, FAM50A, ALG9, SFXN1, LRRC37A3, BAG4, PCGF5, MRPL50, DAXX, TEDC1, TRNAU1AP, COASY, MTCH2, MRPS26, IBA57, MYBL2, ATIC, CXCL1, OTUB1, WASHC5, WDR45B, ZFP36L2, MRPL2,
SEC62, INTS13, BACH2, SDHAF2, IPPK, BRMS1, PAXIP1, FARS2, RNASEH2A, CCNF, CEND1, ATP5MG, PDCD6IP, LRRC37A2, COMMD3, PIAS1, GOLGA6D, ATP1B3, MNT, TLCD1, H2AC21, RARS2, POLG2, HARS2, ZEB2,
EXOC7, UTP14A, SLC20A1, DICER1, PARS2, MRPL42, MRPL58, BEND3, MIOS, DPH1, TUFM, MEF2B, CBFB, DNAJB11, MXRA7, MICU1, RAD50, CSDE1, PMM2, DRAP1, CYC1, MRPL11, DUXA, SMG8, HK2,
RCC1L, NMNAT1, DHODH, UMPS, ABRAXAS1, MRPS33, ZFYVE26, EFR3A, EIPR1, MANF, KAT7, CHTF8, KIF14, TFB1M, SH3GL1, ZMYND8, CITED4, RNASEH2C, TRUB2, KRTAP5-3, RTTN, MGAT1, RANBP1, PRRC2C, CAD,
NPRL2, COPS7B, XAGE3, FANCD2, ARL8B, NUDT17, SDHA, LDLRAP1, MEN1, EIF5AL1, CARM1, FAM168A

Set: ST486
